Gene set: Diffuse cutaneous systemic sclerosis ORPHA:220393
Species: Homo sapiens
Database: Enrichr library Orphanet Augmented 2021
Set type: genes associated with a disease
Resource: http://www.orphadata.org/

Genes (105):
ALOX5AP, ARHGAP30, B2M, BIN2, BIRC3, CASP1, CAV1, CCL4, CCN2, CCR1, CCR2, CCR5, CCR6, CD1C, CD300A, CD48, CD52, CD53, CD74, CD86, CIITA, CSF2RB, CTSS, CYBB, CYTH4,
CYTIP, DAPP1, DENND2D, DOK2, EVI2B, FCER1G, FCGR2B, FCMR, FGD2, FGR, GIMAP5, GIMAP8, GPR132, HCK, HLA-DRB1, IFI30, IGHA1, IGHG1, IGHG2, IGHG3, IGHM, IGKC, IGLC2, IGLC3, IGLL5,
IL10RA, IL2RG, IRF1, IRF4, IRF5, IRF8, ITGAL, ITGAM, ITGB2, ITGB7, JAML, JCHAIN, LAPTM5, LGALS9, LILRB1, LILRB2, LSP1, LY86, MNDA, MPEG1, MS4A1, MS4A7, NAPSB, NCF1, NCF1B,
NCF1C, NCF2, NCF4, NOD2, OAS1, OAS2, P2RY10, PARVG, PIK3R5, PLEK, PSMB9, PTAFR, PTPN6, RIPK3, RNASE6, SASH3, SELL, SLAMF1, SLAMF7, SNX20, SP140, TAGAP, TAP1, TASL, TLR1,
TNFSF10, TYMP, TYROBP, VNN2, WDFY4
